Organism: Homo sapiens
Source: miEAA, GO Annotations indirect mature

microRNAs (89):
- hsa-let-7c-5p
- hsa-miR-1-3p
- hsa-miR-103a-3p
- hsa-miR-107
- hsa-miR-10a-5p
- hsa-miR-122-5p
- hsa-miR-1226-5p
- hsa-miR-1250-3p
- hsa-miR-1295b-3p
- hsa-miR-1303
- hsa-miR-1305
- hsa-miR-143-3p
- hsa-miR-145-5p
- hsa-miR-153-5p
- hsa-miR-15a-5p
- hsa-miR-15b-5p
- hsa-miR-16-5p
- hsa-miR-1910-3p
- hsa-miR-193b-5p
- hsa-miR-195-5p
- hsa-miR-197-3p
- hsa-miR-199a-5p
- hsa-miR-2054
- hsa-miR-2682-5p
- hsa-miR-26b-5p
- hsa-miR-3121-5p
- hsa-miR-3135b
- hsa-miR-3187-3p
- hsa-miR-335-3p
- hsa-miR-33a-3p
- hsa-miR-34a-5p
- hsa-miR-34b-5p
- hsa-miR-3622b-5p
- hsa-miR-3652
- hsa-miR-3663-5p
- hsa-miR-3671
- hsa-miR-3914
- hsa-miR-411-5p
- hsa-miR-424-5p
- hsa-miR-4430
- hsa-miR-4435
- hsa-miR-449c-5p
- hsa-miR-4524a-5p
- hsa-miR-4524b-5p
- hsa-miR-4635
- hsa-miR-4639-5p
- hsa-miR-4667-3p
- hsa-miR-4701-5p
- hsa-miR-4709-3p
- hsa-miR-4716-5p
- hsa-miR-4732-3p
- hsa-miR-4755-3p
- hsa-miR-4781-3p
- hsa-miR-483-5p
- hsa-miR-497-5p
- hsa-miR-5000-5p
- hsa-miR-503-5p
- hsa-miR-504-3p
- hsa-miR-545-3p
- hsa-miR-548at-5p
- hsa-miR-548au-3p
- hsa-miR-548az-5p
- hsa-miR-548n
- hsa-miR-548s
- hsa-miR-548t-5p
- hsa-miR-5589-3p
- hsa-miR-5693
- hsa-miR-5696
- hsa-miR-5698
- hsa-miR-579-3p
- hsa-miR-588
- hsa-miR-599
- hsa-miR-607
- hsa-miR-6131
- hsa-miR-633
- hsa-miR-645
- hsa-miR-646
- hsa-miR-6499-3p
- hsa-miR-6511a-5p
- hsa-miR-664b-3p
- hsa-miR-6760-3p
- hsa-miR-6808-5p
- hsa-miR-6838-5p
- hsa-miR-6843-3p
- hsa-miR-6848-3p
- hsa-miR-6893-5p
- hsa-miR-875-5p
- hsa-miR-892b
- hsa-miR-940

microRNA set: MAP kinase kinase kinase kinase activity (GO:0008349)
